Organism: Homo sapiens
Source: miEAA, miRPathDB GO Biological process mature

microRNAs (3):
hsa-miR-484, hsa-let-7b-5p, hsa-miR-34a-5p

microRNA set: pyrimidine nucleotide biosynthetic process
